Disease: retinitis pigmentosa 14
Species: Danio rerio
Database: Alliance of Genome Resources disease annotations
Description: A retinitis pigmentosa that has material basis in mutation in the TULP1 gene on chromosome 6p21.
Identifier: DOID:0110381
Synonyms: retinitis pigmentosa, juvenile, TULP1-related; RP14
Parent terms: is a autosomal recessive disease; is a retinitis pigmentosa
Evidence codes: IEA electronic annotation

Associated genes (2):
- tulp1a (TUB like protein 1a): implicated via orthology, IEA based on TULP1 (Hsa), Tulp1 (Mmu)
- tulp1b (TUB like protein 1b): implicated via orthology, IEA based on TULP1 (Hsa), Tulp1 (Mmu)
